metal ion binding
Drosophila melanogaster, Gene Ontology annotations

Binding to a metal ion.

Identifier: GO:0046872
Synonyms: metal binding
Parent terms: is a cation binding
Child terms with annotated genes: magnesium ion binding (72); calcium ion binding (203); alkali metal ion binding (6); transition metal ion binding (751)
Aspect: molecular function
Further genes annotated only to more specific terms: 949
Evidence codes: IBA biological aspect of ancestor; IDA direct assay; IEA electronic annotation; ISM sequence model; ISS sequence or structural similarity; NAS non-traceable author statement

Genes annotated directly (13):
- beta4GalT7 (beta-4-galactosyltransferase 7): enables, ISS PMID:12590131
- CG11267 (uncharacterized protein): enables, IBA
- CG3420 (uncharacterized protein): enables, ISS
- CG9920 (uncharacterized protein): enables, IBA
- Dpm1 (Dolichyl-phosphate mannosyltransferase subunit 1): enables, ISS
- MtnA (Metallothionein A): enables, IDA PMID:22370740; IEA
- MtnB (Metallothionein B): enables, IDA PMID:22370740; IEA
- MtnC (Metallothionein C): enables, IDA PMID:22370740; IEA
- MtnD (Metallothionein D): enables, IDA PMID:22370740; IEA
- MtnE (Metallothionein E): enables, IDA PMID:22370740; IEA
- MtnF (Metallothionein F): enables, ISM PMID:33109013
- Rpe (Ribulose-5-phosphate-3-epimerase): enables, IBA
- Ype (Yippee): enables, NAS PMID:11240639

Genes annotated directly: enables, IEA (195):
ACC, alph, AOX1, AOX2, AOX3, AOX4, Aps, arg, ari-1, Atox1, ATP7, bchs, Bre1, Bruce, Ccs, CG10194, CG10195, CG10376, CG10417, CG10588, CG10898, CG11095, CG11134, CG12091, CG12099,
CG12477, CG12567, CG1275, CG12917, CG13390, CG1354, CG13630, CG14062, CG14118, CG14120, CG14641, CG15035, CG15814, CG1582, CG1637, CG1677, CG17598, CG17746, CG18787, CG18789, CG30054, CG31064, CG3107, CG31601, CG3294,
CG33346, CG3632, CG3819, CG4098, CG41099, CG42249, CG42382, CG42813, CG42814, CG44271, CG46383, CG4709, CG5116, CG5188, CG5334, CG5347, CG5510, CG6051, CG6195, CG6839, CG7115, CG8128, CG8243, CG8635, CG8728,
CG9801, Clp, Cnot4, Cpsf5, cta, Datp, DCP2, Det, Diap1, Dip-B, dnc, Dph3, Dus3, EndoG, fab1, Galphas, Gart, Glo1, grsm, Helz, HERC2, Hrs, HSPBAP1, Ide, Idi,
JMJD4, JMJD6, Kdm2, Kdm4A, Kdm4B, Kdm5, krimp, loopin-1, mbl, Mccc1, mdlc, mib1, mib2, Mkrn1, Mocs1, mRpL46, Mtmr6, Nab2, nemy, Nil, NO66, Non1, Nrd1, NT5E-2, PAPLA1,
Pbgs, PCB, Pde11, Pde1c, Pde6, Pde8, Pde9, Pdp, Phlpp, PNUTS, Pp2C1, Ppm1, Psc, r, rad50, ras, Rbpn-5, Rbsn-5, rdgB, Regnase-1, RNF220, roq, Rsod, Rtel1, rush,
ry, S-Lap1, S-Lap2, S-Lap3, S-Lap4, S-Lap5, S-Lap7, S-Lap8, Sara, sax, ScsbetaA, Sid, Snrk, Sod1, Sod2, Sod3, Sodq, sordd1, sordd2, Sptz, su(sable), Su(z)2, swm, T3dh, Tengl1,
Tengl2, Tengl3, Tengl4, Tis11, tn, Topors, tos, Traf6, U2af38, Ufd4, und, unk, Upf1, UQCR-C1, UQCR-C2, Utx, v, veil, Wdfy2, ZC3H3
